ITM2B-related cerebral amyloid angiopathy 2
Homo sapiens, DISEASES (Jensen lab), knowledge channel; confidence from 1 to 5

A cerebral amyloid angiopathy characterized by ataxia, intention tremor, psychosis and dementia that has material basis in an autosomal dominant mutation of the ITM2B gene on chromosome 13q14.2.

Identifier: DOID:0070030
Synonyms: ADAN AMYLOIDOSIS; cerebellar ataxia, cataract, deafness, and dementia or psychosis; familial Danish dementia; FDD; heredopathia ophthalmootoencephalica; HOOE
Parent terms: is a autosomal dominant disease; is a cerebellar ataxia; is a dementia; is a cataract; is a Deafness; is a cerebral amyloid angiopathy

Genes annotated directly: confidence 4, AmyCo (13):
- AGRN (agrin)
- APCS (amyloid P component, serum)
- APOE (apolipoprotein E)
- APP (amyloid beta precursor protein)
- CLU (clusterin)
- CST3 (cystatin C)
- GPC1 (glypican 1)
- HSPG2 (heparan sulfate proteoglycan 2)
- ITM2B (integral membrane protein 2B)
- SDC1 (syndecan 1)
- SDC2 (syndecan 2)
- SDC3 (syndecan 3)
- SERPINA3 (serpin family A member 3)
